Field CA2, stratum radiatum
Mus musculus, Enrichr library Allen Brain Atlas

Set type: genes expressed above or below the brain average in a brain structure
Resource: http://www.brain-map.org/

Up-regulated or higher (410):
Kif15, Zhx3, KIAA2022, Pde4b, Zfp277, Lrrc8d, Mapk7, Arl5b, Rpusd3, Ube2t, Bcl9, Col4a2, Ralgps2, Kpna3, Ncor1, C1ORF177, Chrna10, Nmt1, Dennd2b, Efna3, Cdc25b, Tmem9b, Ppm1e, Cyp7b1, Acacb,
Otub2, Thbs4, Borcs5, Pde1c, SERPINA3, Galnt17, Cstf2t, Ar, Doc2b, Pkp2, Ptprg, Fyb2, Pfn1, Mmgt1, Calhm5, Rims4, Dusp4, Htr3a, Tcn2, Pabpc1, Ddx60, Frzb, Prkag2, Mrpl11, Pold2,
Tfr2, Thbs3, ZNF189, Sephs1, Zbtb11, Porcn, Thsd4, Rb1, Zfp182, Glt8d2, Ptpra, Pdlim5, Clock, Msrb2, Fyn, Pip5k1b, Ptov1, Crim1, Ubxn4, Sostdc1, Fam162a, Exoc6b, 4833439L19Rik, Nr3c2, Recql4,
Cpa3, Ube2g2, Pcdhb6, Kctd12, Fgf5, Slc9a2, Rab5c, Pigh, Lmo1, Nlrp12, Mas1, Fibcd1, Sowaha, Pcdh20, Gls, Vps29, Errfi1, Arid1b, Rab8b, Mindy3, Wfdc2, Morc3, Zranb3, Asphd2, Cpne4,
Ca12, Pde11a, Rps6kl1, Ccng2, Arpc5, Ptp4a2, Lct, Myh9, Bok, Foxn2, Ptger3, Sema5b, Dock4, Pdia3, Rbm11, Slc4a7, Elk1, Tor2a, Zap70, Gpr161, Twist2, Qtrt1, Nsd3, Rnf128, Zxdc,
Tomm34, Gabra5, Tbc1d19, Tpst2, Siral2, Tmem167b, Ksr1, Eps15, Slc26a4, Spn, Flrt3, Gabra2, Cib1, Gdf5, Zdhhc7, Nedd1, Fabp3, Ccbe1, Zeb2, Mrtfa, Bms1, Spink8, Sec16b, Fgf13, Pde1a,
Cyb5r4, Raver2, Npy2r, Camta2, Matn2, Sema3e, Adcy6, Coq8a, Chrm5, Cttn, Vamp2, Mgat4a, Dscaml1, Fgfr1op2, Tnfrsf25, Tmem131l, Dyrk2, Arhgap12, Nr4a3, Sms, Mmd2, Tmem236, Slc14a2, Dgkg, Lhx2,
Stim2, Arhgef25, Pcgf6, Ipo11, Prkca, Entrep2, Camk1d, Ust, Large1, Or4d5, Spag6, Plekha2, Myo3a, Tmem8b, Ryr3, Ppp1r9b, Plxna1, Ak4, Dstn, Zbtb20, Tspan33, Cnih3, Lman2l, Foxd1, Smoc2,
Habp2, Arhgef26, Unc93a, Foxg1, Tnrc6c, Brd9, Itga7, Trpm3, Ctsc, Tcf4, Pole4, Zer1, Phyh, Runx2, Lix1, Ptpru, Dio3, Syce2, Cbl, Rnf19a, Ngf, Acsl4, Grp, ADH1C, Prlr,
Kif1c, Mrps11, Mtmr1, Ccna1, Arg2, Cstf3, Iqgap2, Snta1, Rtp4, C21ORF62, Mrpl53, Stard5, Efhb, Kctd6, Rnf114, Gtf3c2, Lpl, Bace2, Nek1, St6galnac2, Tgfb2, Cecr2, Ostm1, Tle1, Ccnd2,
Clstn2, Cfap100, Rab26, Islr2, Parp1, Kcnj6, Flad1, Atp6v0a1, Igfbp4, Copb2, Dnajc16, Slc44a5, Slc24a5, Chst2, Gse1, Cnih2, Gnao1, Traip, Ogfrl1, Gsto1, Eapp, Dars1, Tnmd, Lrrn2, Ddx55,
Gosr1, Fbxw11, Kit, Il1r1, Hes1, Tnfaip8l3, Arl15, Grhl1, Dnmt3l, Phf20, Rxfp3, Myo5b, Sema6c, Vit, Rab3ip, Cpne8, Aff4, Dlat, Cpne2, Dhx33, Pawr, Mrpl41, Clvs2, Anxa9, Cryl1,
Bmal2, Crls1, Epha7, Acap2, Zbtb16, Crmp1, Cpt1c, Kif23, Rnf167, Lats2, Znrf4, Anxa11, Sstr4, Cpox, Cog4, Sec61a1, Ntf3, Rgs14, Pibf1, Rbm22, Gpr12, Btbd3, Mars2, Hs6st3, Nrp1,
Rchy1, Rnft2, Actr3, Gnptab, KIAA0247, Yeats2, Chst11, Arf3, Rab39b, Adcy4, Sh3rf1, Adcy9, Cdh11, Kctd4, Laptm4a, Cotl1, Frmpd4, Tut7, Zfc3h1, Glrx2, Ern2, Ncoa1, Cadm2, Ippk, Epha4,
Cacng8, Sipa1l3, Nt5dc3, Mphosph6, Septin9, Pygo1, Shisa6, Nvl, Aff3, Eml3, Tle3, Commd1, Ifngr2, Slc36a2, C19ORF52, Orai2, Bcl11a, Thpo, Ttc13, Slc35f5, Cnksr2, Gnaq, Ipmk, Dock7, Sh3bp5,
Ociad2, Itgbl1, Uhrf2, Echdc2, Trpc4, Zbtb6, Tbc1d1, Pcdh19, Il16, Chit1, Homer3, Klhl3, Clptm1l, Slc41a1, Grik4, Cidea, Arhgap39, Chrd, Kbtbd2, Slc8a1, Slc9a4, Olfml2b, Gpt2, Kcnq5, Hunk,
Fgf2, Galm, Grin2a, Rnf182, Ppp1r15b, Crispld1, Chchd5, Zdhhc23, Neurod6, Btbd9

Down-regulated or lower (458):
Ttf2, Slc25a47, Snapc1, Coro6, Zdhhc19, Unc45b, Syt4, Otp, Spp1, Btg4, Sema6d, Cpxm1, Brs3, Zic1, Baiap3, Ecel1, Mid1, Hjurp, Mboat1, FAM127A, Rcan2, Pym1, Cd200r1, Ankrd34c, Yif1a,
Oat, Fam193a, Mapk12, Slc8a3, Tspan4, Hspa13, Apc2, Hhatl, Tmem35a, Tgfb1, C14ORF180, Asf1a, Agpat2, Klkb1, Rnd1, Pilra, Tnni3k, Atoh1, Arhgef15, Pappa, Glra2, Ebf2, Gpr6, Pacsin2, Rdx,
Rnd2, Lsm5, Rgs6, Macroh2a2, Gpx3, Plcxd2, Krt26, Ralbp1, Fam20c, Plp2, Cd48, Podxl2, Grm8, Wdfy4, Cer1, Tcf21, Nt5dc1, Phactr4, Nts, Slc6a11, Acly, Gpr82, Abhd8, Vwa5b2, Camsap3,
Fbxo3, Npffr2, Pbx3, Rxfp4, Hcn2, Lfng, Ceacam20, Gpr139, Isyna1, Alg14, Zfhx3, Ncam1, Nap1l5, Sdr39u1, Batf3, LGALS9B, Arrb1, Bhmt2, Gimap8, Nynrin, Peg10, Tbc1d4, Grip2, Gabrq, Prr5l,
Caskin2, Entpd3, Lhx5, Mrm3, Fsd1, Sdsl, Myc, Ms4a8a, Cd302, Kazn, Slc12a3, Adcyap1, Kctd8, Camk2d, Edil3, Pik3c2b, Resp18, Tap1, Hsf4, Prokr2, Elmo1, Mthfd2, Gpsm1, Hes5, Agbl3,
Ghrl, UGT1A4, Sh2b2, Cux2, Tnfrsf14, Col15a1, Aanat, Pld1, Znhit6, Kcnt1, Fdps, Cartpt, Lrig1, Noc3l, Rnf152, Entpd2, Itih3, Clec12a, Kdelr2, Apln, Kat2b, Epha8, Cdh23, Rassf4, Crlf2,
Kcnj14, Tmtc4, Gpx5, Shisal2b, Cdk18, Gabrg1, Prkca, Dhrs13, Sox17, Cited1, Alms1, Cdh7, Padi4, Pacc1, Arl10, P2ry2, Tpo, Cacna2d2, Ubd, Gbx2, Avil, Hhat, Gtf2ird1, Gpr75, Selp,
Klk4, Gmnn, Mei1, Grin3b, Glb1l, Gabra3, Kcnh8, Cst8, Tmem163, Ebf4, Chml, Fzd5, Bdkrb1, Arhgap36, Kcnh2, Pigz, Akap12, Dsg3, Wee2, Pcdh11x, Hus1, Ngb, Dnajb4, Hap1, Lsp1,
Spata16, Gpld1, Itgb3bp, Rims3, Hpf1, Grin3a, Etfrf1, Pnma5, Vill, Adgrg2, Lctl, Rit2, Batf, Dnmt3a, Atmin, Irx2, Atp1b3, Tnfrsf8, Ildr1, Adamts2, Grik1, Isl1, Shh, ZNF208, Rnf144a,
Ptchd1, Rftn1, Gpr153, Lpin1, Rec8, Nrg2, Plcb4, N4bp2, Lrrc27, Glra1, Nat8, Mecp2, Isoc1, Ccr2, Gpr101, Ppm1m, Spryd4, Galnt13, Gipc2, C1qtnf6, Psat1, Ache, Pctp, Ccl17, Cyp39a1,
Ptgfr, Zfp14, C6ORF118, Tmem145, Spata20, Galr1, Tgif2lx1, Vegfb, Glra3, Adamts16, Tcerg1l, Tshz2, Gstcd, Il1rl1, Csdc2, Ret, Sorcs1, Clec1a, Irx4, Krt17, Klhl1, Plxdc2, Myom1, Ak8, Arhgef40,
Tapbp, F2rl2, Fermt3, Blvra, Glp1r, Klhl25, Gprc5b, Slc17a6, Matn3, Hs6st2, Rasa4, Bbs2, Catsper2, Tnrc6a, Adamts5, Dynlt5, Mest, S1pr4, Arhgef10l, Rgs17, Bend6, Nat1, Bpifa1, Itga10, Slc18a3,
Stk31, Grid2, ACSM2A, Mvk, Rbms1, Rdh12, Meox2, Whrn, Myo10, TAS2R4, Abcc12, Traf5, Pappa2, Plaat1, Sec61g, Pld5, Vwa1, Mmrn2, Gpr87, Pitpnm3, P2ry14, C7ORF62, S1pr2, Amy2b, Kctd9,
Ece2, Tacr3, Slc25a15, Grid2ip, Zbtb7b, E2f3, Fabp12, Evl, Deptor, Hip1r, Hlx, Mab21l1, Tmc1, Esyt1, Pla2g6, Fads6, Vasp, Grb10, Rap2c, Tex101, Sod1, Septin4, Taok2, Gria4, B3gnt5,
Aldh1a2, Irgc, Als2cl, Clcn5, Dennd2c, Slc22a5, Mrap2, Cideb, Sftpc, Sat1, Sesn3, Ctnna3, Septin10, Fgf23, Dtymk, Trim66, Mrgprd, Vav1, Dhrs3, Ghr, Pdgfrl, Sv2c, Spock3, Brca2, Sema4g,
Cit, Pip5kl1, Nova1, Zfp598, Vat1l, Nherf2, Polk, Bcl2, Iqcf1, Tfpi, Tmem120b, Golt1a, Atp13a4, Galnt12, Mcf2, Immp2l, Sh2d1b1, Ppy, LOC102723899, Usp50, Cntn5, Zdhhc22, Syt2, Samd4, Ttc39a,
Etaa1, Spata9, Kif5a, Creb3l1, Ehd2, Ddhd1, Fam184a, Efna5, Chrm2, SERPINB1, Igdcc4, Slc39a14, Spag5, Kirrel1, Pkib, Pkp1, Slc47a1, Scg2, Uts2, Zfp521, Nmur1, Erg, Gap43, Hpcal1, Cacng4,
Plk3, Gal, Rinl, Ly96, Dapl1, Samhd1, Dnlz, Ntng1, Map2k3, Lhfpl3, Slc38a1, Vat1, Dnmt3b, Calb2, Scamp3, Zfp618, Syn3, Fgf14, Actr5, Itgb6, Cdk2ap1, G6pdx, Klk6, Col16a1, Asb15,
Spats1, Coro2a, Prune2, Spint4, Minar1, Zcchc12, Myh14, Paip2b
